SMU1 (Homo sapiens): relations recorded in curated interaction databases

SMU1 interacts with ACACB (BioGRID) [PMID 37689310]; ACADSB (BioGRID) [PMID 37689310]; ACE2 (BioGRID) [PMID 36057605]; ACIN1 (BioGRID) [PMID 22939629]; ACTC1 (BioGRID) [PMID 30890647]; ALDH18A1 (BioGRID) [PMID 37689310]; ALDH1B1 (BioGRID) [PMID 37689310]; APC (BioGRID) [PMID 29507117]; AR (BioGRID) [PMID 35785414]; ARB2A (BioGRID) [PMID 26344197]; ARGLU1 (IntAct) [PMID 30698747]; ATF1 (BioGRID) [PMID 29884807]; ATP5F1A (BioGRID) [PMID 37689310]; BIRC3 (BioGRID) [PMID 30948266]; BMI1 (BioGRID) [PMID 24457600]; BRD4 (BioGRID) [PMID 32416067]; CAD (BioGRID) [PMID 37689310]; CAND1 (BioGRID) [PMID 37689310]; CCDC8 (BioGRID) [PMID 29507117]; CCND1 (BioGRID) [PMID 33854235]; CCT4 (BioGRID) [PMID 37689310]; CD2BP2 (IntAct/BioGRID) [PMID 22365833, 27173435, 35271311]; CERT1 (IntAct/BioGRID) [PMID 32296183]; CHM (IntAct) [PMID 19615732]; CIC (BioGRID) [PMID 29844126].
SMU1 interacts with CIT (BioGRID) [PMID 31586073]; CSRP2 (BioGRID) [PMID 37689310]; CUL3 (IntAct/BioGRID) [PMID 21145461]; CUL4B (IntAct/BioGRID) [PMID 17041588]; CUL7 (BioGRID) [PMID 24711643, 29507117]; DDB1 (BioGRID) [PMID 29507117]; DDRGK1 (BioGRID) [PMID 32807901]; DHRS2 (BioGRID) [PMID 37689310]; DHX30 (BioGRID) [PMID 37689310]; DLD (BioGRID) [PMID 37689310]; DNAJC17 (BioGRID) [PMID 33957083]; DOT1L (BioGRID) [PMID 35850772]; DSP (BioGRID) [PMID 37689310]; DSTN (BioGRID) [PMID 37689310]; DYRK3 (BioGRID) [PMID 29507117]; E2F4 (BioGRID) [PMID 35253629]; EFTUD2 (IntAct/BioGRID) [PMID 27173435, 28515276]; EMD (BioGRID) [PMID 22939629]; EP300 (BioGRID) [PMID 30110629]; ESR1 (IntAct/BioGRID) [PMID 31527615]; ESR2 (BioGRID) [PMID 29509190]; FANCD2 (BioGRID) [PMID 31180492]; FBXO32 (BioGRID) [PMID 33462405]; FBXW7 (BioGRID) [PMID 25720964]; FLNA (BioGRID) [PMID 37689310].
SMU1 interacts with FN3KRP (BioGRID) [PMID 37689310]; FOXA1 (BioGRID) [PMID 30572598]; FOXK2 (BioGRID) [PMID 26344197]; FUS (BioGRID) [PMID 29884807]; FZR1 (BioGRID) [PMID 33306668]; G3BP1 (BioGRID) [PMID 26777405]; GATA3 (IntAct/BioGRID) [PMID 34591612]; GRB2 (IntAct/BioGRID) [PMID 12577067]; H2BC21 (BioGRID) [PMID 29507117]; H3C1 (IntAct/BioGRID) [PMID 29568061]; H3C10 (IntAct/BioGRID) [PMID 29568061]; H3C11 (IntAct/BioGRID) [PMID 29568061]; H3C12 (IntAct/BioGRID) [PMID 29568061]; H3C2 (IntAct/BioGRID) [PMID 29568061]; H3C3 (IntAct/BioGRID) [PMID 29568061]; H3C4 (IntAct/BioGRID) [PMID 29568061]; H3C6 (IntAct/BioGRID) [PMID 29568061]; H3C7 (IntAct/BioGRID) [PMID 29568061]; H3C8 (IntAct/BioGRID) [PMID 29568061]; H4C1 (BioGRID) [PMID 30804502]; H4C11 (BioGRID) [PMID 30804502]; H4C12 (BioGRID) [PMID 30804502]; H4C13 (BioGRID) [PMID 30804502]; H4C14 (BioGRID) [PMID 30804502]; H4C15 (BioGRID) [PMID 30804502].
SMU1 interacts with H4C16 (BioGRID) [PMID 30804502]; H4C2 (BioGRID) [PMID 30804502]; H4C3 (BioGRID) [PMID 30804502]; H4C4 (BioGRID) [PMID 30804502]; H4C5 (BioGRID) [PMID 30804502]; H4C6 (BioGRID) [PMID 30804502]; H4C8 (BioGRID) [PMID 30804502]; H4C9 (BioGRID) [PMID 30804502]; HADHB (BioGRID) [PMID 37689310]; HNRNPC (BioGRID) [PMID 22939629]; HNRNPH1 (BioGRID) [PMID 37689310]; HNRNPK (BioGRID) [PMID 34133714]; HNRNPU (BioGRID) [PMID 22939629]; HSD17B10 (BioGRID) [PMID 37689310]; HSPD1 (BioGRID) [PMID 37689310]; HUWE1 (BioGRID) [PMID 29507117]; IARS2 (BioGRID) [PMID 37689310]; IFI16 (BioGRID) [PMID 25693804, 31665637]; IK (IntAct/BioGRID) [PMID 22365833, 26186194, 26344197, 28514442, 31076555, 32296183 and 3 more]; JUN (IntAct) [PMID 25609649]; KDM4B (BioGRID) [PMID 22939629]; KIF14 (BioGRID) [PMID 31586073]; KIF20A (BioGRID) [PMID 31586073]; L1TD1 (IntAct) [PMID 25702638]; LGALS1 (BioGRID) [PMID 37689310].
SMU1 interacts with LRRK2 (IntAct) [PMID 31046837]; LSM4 (IntAct/BioGRID) [PMID 22365833]; LSM8 (IntAct/BioGRID) [PMID 22365833]; LUC7L3 (BioGRID) [PMID 22939629]; MAPT (IntAct) [PMID 35063084]; MATR3 (BioGRID) [PMID 22939629]; MCCC2 (BioGRID) [PMID 37689310]; MCM7 (BioGRID) [PMID 37689310]; MEN1 (BioGRID) [PMID 35850772]; MFAP1 (IntAct/BioGRID) [PMID 22365833, 29507117]; MN1 (BioGRID) [PMID 31839203]; MRFAP1 (IntAct/BioGRID) [PMID 32296183]; MRFAP1L1 (IntAct/BioGRID) [PMID 21516116, 25416956, 32296183, 33961781]; MSS51 (IntAct/BioGRID) [PMID 32296183]; MTCH2 (BioGRID) [PMID 37689310]; MTHFD1L (BioGRID) [PMID 37689310]; MTMR2 (BioGRID) [PMID 28675297]; MYC (BioGRID) [PMID 29467282, 35013218]; MYCN (BioGRID) [PMID 35013218]; MYO1C (BioGRID) [PMID 37689310]; NCBP2 (IntAct) [PMID 32960270]; NCBP3 (IntAct) [PMID 32960270]; NCSTN (BioGRID) [PMID 22939629]; NDUFV1 (IntAct) [PMID 32814053]; NFX1 (BioGRID) [PMID 31059266].
SMU1 interacts with NUDCD1 (IntAct) [PMID 29021621]; NUPR1 (BioGRID) [PMID 32780723]; OAT (BioGRID) [PMID 37689310]; OBSL1 (BioGRID) [PMID 24711643, 29507117]; ODF2 (IntAct) [PMID 35709258]; PCCB (BioGRID) [PMID 37689310]; PCNA (BioGRID) [PMID 37689310]; PDIA6 (BioGRID) [PMID 37689310]; PEF1 (BioGRID) [PMID 37689310]; PHB1 (BioGRID) [PMID 37689310]; PHGDH (BioGRID) [PMID 22939629, 37689310]; PLPBP (BioGRID) [PMID 37689310]; PPP2R2A (BioGRID) [PMID 37689310]; PRC1 (BioGRID) [PMID 31586073]; PRDX2 (BioGRID) [PMID 37689310]; PRDX3 (BioGRID) [PMID 37689310]; PRKN (BioGRID) [PMID 35256949, 35509820]; PRMT1 (BioGRID) [PMID 34728620]; PRPF6 (IntAct/BioGRID) [PMID 27173435]; PRPF8 (IntAct/BioGRID) [PMID 22939629, 27173435, 28515276]; PYCR1 (BioGRID) [PMID 37689310]; RABEP1 (BioGRID) [PMID 22939629]; RACK1 (BioGRID) [PMID 37689310]; RAD18 (BioGRID) [PMID 31076518]; RAE1 (BioGRID) [PMID 19615732].
SMU1 interacts with RAF1 (BioGRID) [PMID 36244648]; RANBP2 (BioGRID) [PMID 22939629]; RASSF10 (IntAct/BioGRID) [PMID 32296183]; RBM39 (BioGRID) [PMID 22939629, 28302793, 35271311]; RECQL4 (BioGRID) [PMID 29229926]; RICTOR (BioGRID) [PMID 35973513]; RIOK1 (IntAct/BioGRID) [PMID 27173435]; RNF157 (BioGRID) [PMID 28655764]; RNF40 (BioGRID) [PMID 29507117]; RNPS1 (BioGRID) [PMID 22939629]; RPL11 (BioGRID) [PMID 37689310]; RPL27A (BioGRID) [PMID 37689310]; RPL3 (BioGRID) [PMID 37689310]; RPL9 (BioGRID) [PMID 37689310]; RPL9P7 (BioGRID) [PMID 37689310]; RPL9P8 (BioGRID) [PMID 37689310]; RPN2 (BioGRID) [PMID 37689310]; RPS11 (BioGRID) [PMID 37689310]; RPS12 (BioGRID) [PMID 37689310]; RPS14 (BioGRID) [PMID 37689310]; RPS4X (BioGRID) [PMID 37689310]; SAFB (BioGRID) [PMID 22939629]; SAP18 (BioGRID) [PMID 22939629]; SCARB2 (IntAct/BioGRID) [PMID 30833792]; SERPINH1 (BioGRID) [PMID 37689310].
SMU1 interacts with SF1 (IntAct) [PMID 26420826]; SF3A1 (BioGRID) [PMID 35271311]; SF3B1 (BioGRID) [PMID 35271311]; SF3B3 (BioGRID) [PMID 22939629]; SIRT7 (BioGRID) [PMID 22586326]; SLC25A10 (BioGRID) [PMID 37689310]; SLC25A6 (BioGRID) [PMID 37689310]; SNCA (IntAct/BioGRID) [PMID 26496610]; SNRNP200 (IntAct/BioGRID) [PMID 27173435]; SNRNP70 (BioGRID) [PMID 29802200]; SNRPA (BioGRID) [PMID 35271311]; SNRPB (BioGRID) [PMID 35271311]; SNRPC (BioGRID) [PMID 35271311]; SNRPF (BioGRID) [PMID 35271311]; SQSTM1 (BioGRID) [PMID 30581152]; SRSF1 (BioGRID) [PMID 22939629]; SRSF10 (BioGRID) [PMID 22939629]; SRSF11 (BioGRID) [PMID 22939629]; SRSF3 (BioGRID) [PMID 22939629]; SRSF5 (BioGRID) [PMID 22939629]; STIP1 (BioGRID) [PMID 33239621]; TAF15 (BioGRID) [PMID 29884807]; TFPI (BioGRID) [PMID 22939629]; TGFB1 (BioGRID) [PMID 27684187]; TLK2 (IntAct) [PMID 33323470].
SMU1 interacts with TLX3 (IntAct/BioGRID) [PMID 32296183]; TNIP2 (BioGRID) [PMID 27609421]; TPBG (BioGRID) [PMID 22939629]; TRIM28 (BioGRID) [PMID 29955894]; TRIM67 (BioGRID) [PMID 36215168]; TSNAX (IntAct/BioGRID) [PMID 26496610]; TUBB2B (BioGRID) [PMID 37689310]; TUFM (BioGRID) [PMID 37689310]; TXN (BioGRID) [PMID 37689310]; TXNDC12 (BioGRID) [PMID 37689310]; TXNDC5 (BioGRID) [PMID 37689310]; UBE2D3 (BioGRID) [PMID 37689310]; UBE2L6 (BioGRID) [PMID 37689310]; UBR5 (BioGRID) [PMID 29507117]; UFL1 (BioGRID) [PMID 32807901]; UPP1 (BioGRID) [PMID 37689310]; UQCRC1 (BioGRID) [PMID 37689310]; UQCRC2 (BioGRID) [PMID 37689310]; USP10 (BioGRID) [PMID 32382008]; VTN (BioGRID) [PMID 22939629]; WFS1 (IntAct) [PMID 32814053]; XPO1 (BioGRID) [PMID 26673895]; YBX1 (IntAct/BioGRID) [PMID 22365833]; ZBTB2 (BioGRID) [PMID 33301849]; ZC3H18 (BioGRID) [PMID 22939629, 29298432].
SMU1 interacts with ZRANB1 (BioGRID) [PMID 35944360].
SMU1 is in a complex with ACIN1 (CORUM) [PMID 12226669]; ALYREF (CORUM) [PMID 12226669]; AQR (CORUM) [PMID 12226669]; BCAS2 (CORUM) [PMID 12226669]; BUD13 (CORUM) [PMID 12226669]; BUD31 (CORUM) [PMID 12226669]; CACTIN (CORUM) [PMID 12226669]; CD2BP2 (CORUM) [PMID 12226669]; CDC40 (CORUM) [PMID 12226669]; CDC5L (CORUM) [PMID 12226669]; CDK12 (CORUM) [PMID 12226669]; CFAP20 (CORUM) [PMID 12226669]; CIRBP (CORUM) [PMID 12226669]; CPSF6 (CORUM) [PMID 12226669]; CRNKL1 (CORUM) [PMID 12226669]; CTNNBL1 (CORUM) [PMID 12226669]; CWC15 (CORUM) [PMID 12226669]; CWC22 (CORUM) [PMID 12226669]; DDX17 (CORUM) [PMID 12226669]; DDX23 (CORUM) [PMID 12226669]; DDX39B (CORUM) [PMID 12226669]; DDX3X (CORUM) [PMID 12226669]; DDX41 (CORUM) [PMID 12226669]; DDX46 (CORUM) [PMID 12226669]; DDX5 (CORUM) [PMID 12226669].
SMU1 is in a complex with DHX15 (CORUM) [PMID 12226669]; DHX16 (CORUM) [PMID 12226669]; DHX38 (CORUM) [PMID 12226669]; DHX8 (CORUM) [PMID 12226669]; DHX9 (CORUM) [PMID 12226669]; DNAJC8 (CORUM) [PMID 12226669]; EFTUD2 (CORUM) [PMID 12226669]; EIF4A3 (CORUM) [PMID 12226669]; ESS2 (CORUM) [PMID 12226669]; HTATSF1 (CORUM) [PMID 12226669]; IGF2BP3 (CORUM) [PMID 12226669]; IK (CORUM) [PMID 12226669]; ISY1 (CORUM) [PMID 12226669]; LSM2 (CORUM) [PMID 12226669]; LSM3 (CORUM) [PMID 12226669]; LSM4 (CORUM) [PMID 12226669]; LSM6 (CORUM) [PMID 12226669]; LSM7 (CORUM) [PMID 12226669]; LUC7L3 (CORUM) [PMID 12226669]; MAGOH (CORUM) [PMID 12226669]; MFAP1 (CORUM) [PMID 12226669]; MOV10 (CORUM) [PMID 12226669]; MTREX (CORUM) [PMID 12226669]; NCBP1 (CORUM) [PMID 12226669]; NCBP2 (CORUM) [PMID 12226669].
SMU1 is in a complex with NUDT21 (CORUM) [PMID 12226669]; PABPC1 (CORUM) [PMID 12226669]; PAXBP1 (CORUM) [PMID 12226669]; PLRG1 (CORUM) [PMID 12226669]; PPIE (CORUM) [PMID 12226669]; PPIH (CORUM) [PMID 12226669]; PPIL1 (CORUM) [PMID 12226669]; PPIL2 (CORUM) [PMID 12226669]; PPIL3 (CORUM) [PMID 12226669]; PPM1G (CORUM) [PMID 12226669]; PPWD1 (CORUM) [PMID 12226669]; PRP4K (CORUM) [PMID 12226669]; PRPF18 (CORUM) [PMID 12226669]; PRPF19 (CORUM) [PMID 12226669]; PRPF3 (CORUM) [PMID 12226669]; PRPF31 (CORUM) [PMID 12226669]; PRPF4 (CORUM) [PMID 12226669]; PRPF40A (CORUM) [PMID 12226669]; PRPF6 (CORUM) [PMID 12226669]; PRPF8 (CORUM) [PMID 12226669]; PUF60 (CORUM) [PMID 12226669]; RBM15 (CORUM) [PMID 12226669]; RBM17 (CORUM) [PMID 12226669]; RBM22 (CORUM) [PMID 12226669]; RBM25 (CORUM) [PMID 12226669].
SMU1 is in a complex with RBM39 (CORUM) [PMID 12226669]; RBM8A (CORUM) [PMID 12226669]; RNPS1 (CORUM) [PMID 12226669]; SART1 (CORUM) [PMID 12226669]; SF1 (CORUM) [PMID 12226669]; SF3A1 (CORUM) [PMID 12226669]; SF3A2 (CORUM) [PMID 12226669]; SF3A3 (CORUM) [PMID 12226669]; SF3B1 (CORUM) [PMID 12226669]; SF3B2 (CORUM) [PMID 12226669]; SF3B3 (CORUM) [PMID 12226669]; SF3B4 (CORUM) [PMID 12226669]; SF3B6 (CORUM) [PMID 12226669]; SLU7 (CORUM) [PMID 12226669]; SMNDC1 (CORUM) [PMID 12226669]; SNRNP200 (CORUM) [PMID 12226669]; SNRNP27 (CORUM) [PMID 12226669]; SNRNP40 (CORUM) [PMID 12226669]; SNRNP70 (CORUM) [PMID 12226669]; SNRPA (CORUM) [PMID 12226669]; SNRPA1 (CORUM) [PMID 12226669]; SNRPB (CORUM) [PMID 12226669]; SNRPB2 (CORUM) [PMID 12226669]; SNRPC (CORUM) [PMID 12226669]; SNRPD1 (CORUM) [PMID 12226669].
SMU1 is in a complex with SNRPD2 (CORUM) [PMID 12226669]; SNRPD3 (CORUM) [PMID 12226669]; SNRPE (CORUM) [PMID 12226669]; SNRPF (CORUM) [PMID 12226669]; SNRPG (CORUM) [PMID 12226669]; SNU13 (CORUM) [PMID 12226669]; SNW1 (CORUM) [PMID 12226669]; SPEN (CORUM) [PMID 12226669]; SRRM1 (CORUM) [PMID 12226669]; SRRM2 (CORUM) [PMID 12226669]; SRRT (CORUM) [PMID 12226669]; SRSF1 (CORUM) [PMID 12226669]; SRSF11 (CORUM) [PMID 12226669]; SRSF2 (CORUM) [PMID 12226669]; SRSF3 (CORUM) [PMID 12226669]; SRSF4 (CORUM) [PMID 12226669]; SRSF5 (CORUM) [PMID 12226669]; SRSF6 (CORUM) [PMID 12226669]; SRSF7 (CORUM) [PMID 12226669]; SRSF9 (CORUM) [PMID 12226669]; SYF2 (CORUM) [PMID 12226669]; TCERG1 (CORUM) [PMID 12226669]; TFIP11 (CORUM) [PMID 12226669]; THOC1 (CORUM) [PMID 12226669]; THOC2 (CORUM) [PMID 12226669].
SMU1 is in a complex with THOC3 (CORUM) [PMID 12226669]; THOC5 (CORUM) [PMID 12226669]; THOC6 (CORUM) [PMID 12226669]; THOC7 (CORUM) [PMID 12226669]; TRA2B (CORUM) [PMID 12226669]; TRIR (CORUM) [PMID 12226669]; TXNL4A (CORUM) [PMID 12226669]; U2AF1 (CORUM) [PMID 12226669]; U2AF2 (CORUM) [PMID 12226669]; U2SURP (CORUM) [PMID 12226669]; USP39 (CORUM) [PMID 12226669]; VIRMA (CORUM) [PMID 12226669]; WBP11 (CORUM) [PMID 12226669]; WTAP (CORUM) [PMID 12226669]; XAB2 (CORUM) [PMID 12226669]; ZNF207 (CORUM) [PMID 12226669].